# branched-chain keto acid dehydrogenase kinase deficiency

Organism: Homo sapiens
Source: Rat Genome Database disease ontology annotations
Evidence codes: IAGP association of genotype and phenotype; ISO sequence orthology; ISS sequence or structural similarity

An amino acid metabolic disorder that is characterized by autism, epilepsy, intellectual disability, and reduced levels of branched-chain amino acids that has material basis in homozygous mutation in the branched chain keto acid dehydrogenase kinase gene (BCKDK) on chromosome 16p11.

Genes annotated directly (1):
- BCKDK (branched chain keto acid dehydrogenase kinase): IAGP from ClinVar; IAGP from OMIM; IAGP from ClinVar PMID:16875466; 5 more

Identifier: DOID:0090126
Synonyms: autism-epilepsy syndrome due to branched chain ketoacid dehydrogenase kinase deficiency; BCKDKD; BCKDK deficiency; BCKDK-RELATED CONDITION; BCKDK-RELATED DISORDERS
Parent terms: is a autosomal recessive disease; is a intellectual disability; is a autistic disorder; is a epilepsy; is a Metabolic Brain Diseases, Inborn; is a amino acid metabolic disorder
